# PELI1

Organism: Homo sapiens
Source: miEAA, NPInter mature

microRNAs (30):
hsa-miR-10a-3p, hsa-miR-1178-3p, hsa-miR-129-2-3p, hsa-miR-138-2-3p, hsa-miR-155-3p, hsa-miR-205-3p, hsa-miR-2052, hsa-miR-21-3p, hsa-miR-210-3p, hsa-miR-22-3p, hsa-miR-2278, hsa-miR-24-2-5p, hsa-miR-302f, hsa-miR-3138, hsa-miR-33a-3p, hsa-miR-340-3p, hsa-miR-373-3p, hsa-miR-374a-3p, hsa-miR-409-3p, hsa-miR-4282, hsa-miR-4307, hsa-miR-4330, hsa-miR-452-3p, hsa-miR-548a-3p, hsa-miR-548e-3p,
hsa-miR-548f-3p, hsa-miR-548g-3p, hsa-miR-548x-3p, hsa-miR-656-3p, hsa-miR-767-3p
